# PBXIP1 (PBX homeobox interacting protein 1)

Organism: Homo sapiens
Source: GTRD 20.06
Method: at least one ChIP-seq meta-cluster of the factor in the promoter, -1000 to +100 bp from the transcription start site

Bound genes (344):
AAAS, ABR, AC006449.1, AC009065.1, AC018552.2, AC026740.1, AC073314.1, AC084035.1, AC087190.3, AC087463.4, AC090358.1, AC091544.2, AC093458.1, AC093484.4, AC095057.2, AC104640.1, AC106872.9, AC135012.1, AC139887.1, AC147651.3, ACE, ACOXL, ACP1, ACSF2, ACSL6,
ACTB, ACY3, AGAP3, AHRR, AL391119.1, AL590666.3, AL592078.1, AL592211.1, ANO1, AP005131.6, AP3D1, ARHGEF11, ARHGEF2, ASS1, ATG4B, ATP8B1-AS1, B2M, B4GALNT1, BCKDK, BLTP2, BX322234.2, C2orf72, C3orf86P, CABP1-DT, CALR,
CCDC107, CCDC85C, CCDC97, CD19, CD68, CDCA5, CDCA7L, CDH5, CEP104, CFAP119, CHAD, CLDN14, CMTM5, CNTNAP5-DT, CRELD2, CRYBG2, CSGALNACT2, CSGALNACT2-DT, CSMD3, CSTPP1, CTBP1, CYFIP1, CYP26C1, CYP2S1, DAB1,
DEGS2, DIPK1B, DLGAP4, DMKN, DNMT1, DPP9, DPYSL5, DTX1, DTX3, ECHDC3, EDC4, ENSG00000162840, ENSG00000173366, ENSG00000182814, ENSG00000187653, ENSG00000198618, ENSG00000212789, ENSG00000215546, ENSG00000222439, ENSG00000224078, ENSG00000224411, ENSG00000224550, ENSG00000225156, ENSG00000226425, ENSG00000227397,
ENSG00000227755, ENSG00000229485, ENSG00000230104, ENSG00000230695, ENSG00000232115, ENSG00000232445, ENSG00000234648, ENSG00000235174, ENSG00000235454, ENSG00000236936, ENSG00000239432, ENSG00000242675, ENSG00000243766, ENSG00000244585, ENSG00000249312, ENSG00000250238, ENSG00000254140, ENSG00000254483, ENSG00000256913, ENSG00000258017, ENSG00000259709, ENSG00000260899, ENSG00000261197, ENSG00000262920, ENSG00000264668,
ENSG00000264813, ENSG00000265401, ENSG00000267426, ENSG00000267609, ENSG00000269811, ENSG00000272299, ENSG00000274547, ENSG00000275395, ENSG00000276609, ENSG00000277599, ENSG00000278217, ENSG00000278380, ENSG00000279491, ENSG00000279510, ENSG00000279935, ENSG00000279971, ENSG00000280454, ENSG00000281137, ENSG00000281548, ENSG00000282940, ENSG00000283396, ENTPD8, EPHB6, ERICH6B, EVC2,
FADS2, FAM114A1, FBF1, FBLN2, FBRSL1, FDFT1, FEZF1, FEZF1-AS1, FGF21, FTH1, FUT1, GAL3ST2, GAREM2, GAS6, GDF6, GFY, GJD4-AS1, GLB1L3, GMIP, GOLGA6L7, GPIHBP1, GPR78, GRAMD1B, GRB14, GREB1L,
GREB1L-DT, GSG1L, GSTA4, H3C4, HMGA2, HNRNPA2B1, HOXB7, HSF1, HSPA8, IGF2R, IGHA2, IGHD1-26, IGLV1-40, IL18BP, ILF3, INHA, JRK, KCNA1, KCNIP3, KCTD1, KIF21B, KLC3, KNSTRN, KPNA6, KRT18,
KRT42P, KRT5, KRT87P, LBX1, LGR6, LILRP2, LINC01093, LINC01270, LINC01310, LINC02074, LINC02746, LIPG, LOC100128906, LOC105371762, LOC105373346, LOC780529, MALAT1, MAU2, MED12L, MIR196A1, MIR4507, MIR4538, MIR663B, MIR770, MMP17,
MX2, NCAPG2, NCR2, NDRG4, NDST2, NDUFB10, NDUFB3, NFATC1, NOTCH4, NPIPB2, NRXN1, NRXN3, NUDT10, PABPC1, PAH, PAMR1, PARP2, PDCD5, PDE4C, PDE6G, PIANP, PLEKHA6, PMEL, PODXL, PRAMEF18,
PREX1, PRKAR1B, PRR18, PRSS51, PSMC5, PTH2, PTK2B, PTPRG-AS1, QRFP, RAB37, RANBP3, RCAN3, RDH13, RELN, RN7SK, RN7SL340P, RNA5SP379, RNA5SP84, RPL15P3, RPL18AP3, RPL24P4, RPL34P27, RPS15AP1, RPS29, SAMD11,
SAP25, SAPCD2P4, SERPINA13P, SGSM3, SH3BP2, SH3YL1, SHROOM1, SIDT2, SLC13A5, SLC17A7, SLC25A23, SLC25A3, SLC26A5, SLC39A12, SLC44A4, SLC51A, SLK, SLMAP, SMAD3, SMIM17, SMUG1, SNORD115-13, SNORD14C, SNORD14D, SPAG7,
SPATA3, SUGT1P4-STRA6LP, SUGT1P4-STRA6LP-CCDC180, TBL2, TCF3, THBS1, THRSP, TMEM178B, TMEM219, TMEM265, TNFRSF13C, TNS2, TNS3, TPRG1, TRAPPC12, TRBV3-1, TRCG1P, TSHZ2, TTC3, TTC34, TUBB8, U47924.2, UBR5, UHRF2, UNC5D,
VGLL2, VIPR2, VPS36, VWA2, WDHD1, WDR83, WDR83OS, WIZ, XRCC1, Z97653.1, ZDHHC11, ZFP41, ZFP64, ZFPL1, ZMIZ1, ZMIZ2, ZNF496, ZNF593OS, ZP3
